familial cylindromatosis
Homo sapiens, GenCC gene-disease validity submissions

Identifier: MONDO:0007565

Genes (1):
- CYLD (CYLD lysine 63 deubiquitinase): strong (autosomal dominant, Genomics England PanelApp); supportive (autosomal dominant, Orphanet) PMID:19462465; definitive (autosomal dominant, G2P) PMID:10835629 PMID:12190880
